Organism: Macaca mulatta
Source: Gene Ontology annotations
Aspect: biological process
Evidence codes: IEA electronic annotation

Genes annotated directly (1):
- PROM1 (prominin 1): involved in, IEA

Further genes annotated to more specific terms (1):
- FOXJ1 (forkhead box J1)

GO term: glomerular parietal epithelial cell differentiation
The process in which a relatively unspecialized cell acquires specialized features of a glomerular parietal epithelial cell. Glomerular parietal epithelial cells are specialized epithelial cells that form tight junctions as a barrier to protein transport.
Identifier: GO:0072139
Parent terms: is a glomerular epithelial cell differentiation
Child terms with annotated genes: glomerular parietal epithelial cell development (1)
